Set: pha-4
Species: Caenorhabditis elegans
Database: WormEnrichr library PPI Hubs BioGRID 2018
Set type: interaction partners of the named gene

Genes (17):
lst-1, tam-1, atn-1, swsn-1, asp-6, asd-1, ifbp-1, memi-2, cfim-2, brp-1, fox-1, edc-4, rps-6, rps-3A, rpl-13A, atf-2, letm-1
